# HLA-A specific activating MHC class I receptor activity

Organism: Homo sapiens
Source: Gene Ontology annotations
Aspect: molecular function
Evidence codes: IDA direct assay

Combining with a MHC class I molecule of the HLA-A subclass to mediate signaling that activates a lymphocyte.

Genes annotated directly (2):
- KLRD1 (killer cell lectin like receptor D1): enables, IDA PMID:34206395
- CTSH (cathepsin H): enables, IDA PMID:16822283

Identifier: GO:0030108
Parent terms: is a activating MHC class I receptor activity
